Organism: Homo sapiens
Source: Harmonizome dataset DisGeNET Gene-Disease Associations
Set type: disease
Association: gene-disease associations curated from genetic association studies
Measurement: genetic association by data aggregation from genome-wide association and other genetic association studies

Genes (10):
AEBP1, CXCL12, IL1B, IL6, MMP1, MMP9, MT-CO1, MT-CO2, PTGS1, PTGS2

Gene list: Bursitis
Link: https://www.disgenet.org/browser/0/1/0/C0006444
